Organism: Caenorhabditis elegans
Source: Alliance of Genome Resources curated wild-type expression

Genes expressed here (20):
- plx-1 (Sema domain-containing protein): (Nematoda Life Stage, in situ reporter) PMID:11959816
- nhr-168 (Nuclear Hormone Receptor family): (Nematoda Life Stage, in situ reporter) PMID:11997343
- peb-1 (FLYWCH-type zinc finger-containing protein peb-1): (Nematoda Life Stage, immunohistochemistry) PMID:15581870
- cye-1 (G1/S-specific cyclin-E): (Nematoda Life Stage, immunohistochemistry) PMID:12606285
- cki-1 (Cyclin-dependent kinase inhibitor 1): (Nematoda Life Stage, in situ reporter) PMID:9716524
- cdh-3 (Cadherin-3): (Nematoda Life Stage, in situ reporter) PMID:9012534
- ceh-13 (Homeobox protein ceh-13): (Nematoda Life Stage, in situ reporter) PMID:18981268
- dpy-19 (C-mannosyltransferase dpy-19): (Nematoda Life Stage, in situ reporter) PMID:11023868
- ceh-16 (Homeobox protein engrailed-like ceh-16): (Nematoda Life Stage, in situ reporter) PMID:15659483
- hbl-1 (C2H2-type domain-containing protein;Hunchback-like protein): (Nematoda Life Stage, in situ reporter) PMID:9917360
- nhr-25 (Nuclear hormone receptor family member nhr-25): (Nematoda Life Stage, in situ reporter) PMID:10772806
- lin-14 (Protein lin-14): (Nematoda Life Stage, immunohistochemistry) PMID:1916265; (Nematoda Life Stage, immunohistochemistry) PMID:2922060
- pry-1 (Axin-like protein pry-1): (Nematoda Life Stage, in situ reporter) PMID:12023307
- cam-1 (Tyrosine-protein kinase receptor cam-1): (Nematoda Life Stage, in situ reporter) PMID:10476968
- egl-18 (Putative transcription factor egl-18): (Nematoda Life Stage, in situ reporter) PMID:23633508
- ceh-20 (Homeobox protein ceh-20): (Nematoda Life Stage, in situ reporter) PMID:15750187
- scc-1 (Sister chromatid cohesion protein 1): (Nematoda Life Stage, immunohistochemistry) PMID:12808038
- lin-39 (Homeobox protein lin-39): (Nematoda Life Stage, in situ reporter) PMID:18981268
- pal-1 (Homeobox protein pal-1): (embryo Ce, in situ reporter) PMID:31923384
- daf-3 (Smad protein daf-3): (Nematoda Life Stage, in situ reporter) PMID:9334330

Structure: V6L
Seam hypodermal cell, postembryonic blast cell
Identifier: WBbt:0004875
Parent terms: is a seam cell; is a V cell
